# tm4sf5

Organism: Homo sapiens
Source: Harmonizome dataset GeneRIF Biological Term Annotations
Set type: biological term
Association: gene-biological term associations from literature-supported statements describing functions of genes
Measurement: association by literature curation

Genes (10):
- CDKN1B (cyclin dependent kinase inhibitor 1B)
- EGFR (epidermal growth factor receptor)
- IL6 (interleukin 6)
- ITGA2 (integrin subunit alpha 2)
- ITGA5 (integrin subunit alpha 5)
- PTK2 (protein tyrosine kinase 2)
- RHOA (ras homolog family member A)
- TGFB1 (transforming growth factor beta 1)
- TM4SF5 (transmembrane 4 L six family member 5)
- VEGFA (vascular endothelial growth factor A)
